Organism: Canis lupus familiaris
Source: Gene Ontology annotations
Aspect: biological process
Evidence codes: IBA biological aspect of ancestor; IEA electronic annotation

Genes annotated directly (1):
- LNPK (lunapark, ER junction formation factor): involved in, IEA; IBA

Genes annotated directly: involved in, IEA (7):
RETREG3, RTN4, RAB10, RAB18, REEP4, DMTN, TMEM170A

Genes annotated directly: involved in, IBA; IEA (4):
REEP1, REEP2, REEP3, TMEM33

Further genes annotated to more specific terms (9):
- A0A8I3MU88
- ATL2 (atlastin GTPase 2)
- ZFYVE27 (zinc finger FYVE-type containing 27)
- ATL3 (atlastin GTPase 3)
- ATL1 (atlastin GTPase 1)
- RTN3 (reticulon 3)
- ARL6IP1 (ARL6 interacting reticulophagy regulator 1)
- RTN2 (reticulon 2)
- RTN1 (reticulon 1)

GO term: endoplasmic reticulum tubular network organization
A process that is carried out at the cellular level which results in the assembly, arrangement of constituent parts, or disassembly of the endoplasmic reticulum (ER) tubular network. The ER tubular network is the ER part that that has membranes with high curvature in cross-section.
Identifier: GO:0071786
Synonyms: endoplasmic reticulum tubular network organisation; ER tubular network organisation; ER tubular network organization
Parent terms: is a endoplasmic reticulum organization
Child terms with annotated genes: endoplasmic reticulum tubular network formation (7); endoplasmic reticulum tubular network maintenance (1); endoplasmic reticulum tubular network membrane organization (8)
